Compounds and their targets, DGIdb
Organism: Homo sapiens

Bidentate pyrazolopyrimidine acetamide analog 3: TSPO (TTD)
Imidazo[1,2-b]pyridazine acetamide derivative 5: TSPO (TTD)
Indole-based analog 5: TSPO (TTD)
PMID27599163-Compound-76: TSPO (TTD)
Imidazopyridine acetamide analog 1: TSPO (TTD)
Imidazopyridine acetamide analog 5: TSPO (TTD)
Imidazopyridine acetamide analog 7: TSPO (TTD)
Iodophenyl-N-methyl-N-fluoroalkyl-3-isoquinoline carboxamide derivative 2: TSPO (TTD)
Phenylpurine acetamide analog 1: TSPO (TTD)
Phenylpurine acetamide analog 2: TSPO (TTD)
PMID27607364-Compound-4: TSPO (TTD)
PMID27607364-Compound-61: TSPO (TTD)
Quinazoline derivative 3: TSPO (TTD)
PMID27599163-Compound-82: TSPO (TTD)
Tricyclic indole compound 12: TSPO (TTD)
Tricyclic indole compound 4: TSPO (TTD)
Tricyclic indole compound 5: TSPO (TTD)
Tricyclic indole compound 6: TSPO (TTD)
Tricyclic indole compound 9: TSPO (TTD)
Aryl oxyanilide derivative 2: TSPO (TTD)
Aryl oxyanilide derivative 3: TSPO (TTD)
Benzimidazolone acetamide derivative 1: TSPO (TTD)
Benzothiazepine analog 7: TSPO (TTD)
Bidentate pyrazolopyrimidine acetamide analog 1: TSPO (TTD)
Imidazo[1,2-b]pyridazine acetamide derivative 3: TSPO (TTD)
Imidazo[1,2-b]pyridazine acetamide derivative 4: TSPO (TTD)
SSR-180575: TSPO (TTD)
18F-FEDAA-1106: TSPO (TTD)
11C-PBR-28: TSPO (TTD)
PMID27599163-Compound-52: TSPO (TTD)
PMID27607364-Compound-10: TSPO (TTD)
PMID27607364-Compound-141: TSPO (TTD)
PMID27607364-Compound-162: TSPO (TTD)
Quinazoline derivative 2: TSPO (TTD)
Quinazoline derivative 4: TSPO (TTD)
Quinazoline derivative 6: TSPO (TTD)
Quinoline carboxamide derivative 5: TSPO (TTD)
Quinoline carboxamide derivative 7: TSPO (TTD)
Quinoline carboxamide derivative 8: TSPO (TTD)
PMID27599163-Compound-78: TSPO (TTD)
